Organism: Homo sapiens
Source: Enrichr library Rummagene kinases
Set type: gene sets mined from supplementary tables of open-access papers
Resource: https://rummagene.com/

Genes (21):
MAP4K4, MAPK14, MGA, MICAL2, MICU2, MYO9B, NAGK, NAV1, NCAPG, NEDD4L, NEK9, OSBPL10, PAK4, PDCD10, PDXDC1, PDXDC2P, PELO, PLIN3, POLR2B, POLR3D, PPP2R5B

Set: PMC6126690-oncotarget-09-32448-s003.docx-3-MAP2K3 MAP2K3
Study: PMC6126690
